PD004620
Homo sapiens, Probes & Drugs

Targets (7):
- CCNB1 (cyclin B1): biochemical pActivity 4.03
- CCNA1 (cyclin A1): biochemical pActivity 4.16
- CCNB3 (cyclin B3): biochemical pActivity 4.03
- CCNB2 (cyclin B2): biochemical pActivity 4.03
- CDK2 (cyclin dependent kinase 2): biochemical pActivity 4.16
- CDK1 (cyclin dependent kinase 1): biochemical pActivity 4.03
- CCNA2 (cyclin A2): biochemical pActivity 4.16
